Organism: Macaca mulatta
Source: Gene Ontology annotations
Aspect: molecular function
Evidence codes: IBA biological aspect of ancestor; IEA electronic annotation; ISS sequence or structural similarity

Genes annotated directly (4):
- AKR1C2 (aldo-keto reductase family 1, member C2): enables, IBA; IEA
- LOC711440 (aldo-keto reductase family 1 member C3): enables, IBA; IEA
- AKR1C1: enables, IEA; ISS
- DHRS9: enables, IBA; IEA

Genes annotated directly: enables, IEA (4):
RDH5, AKR1D1, HSD17B6, LOC722496

GO term: androsterone dehydrogenase [NAD(P)+] activity
Catalysis of the reaction: NAD(P)+ + androsterone = NAD(P)H + H+ + 5-alpha-androstane-3,17-dione.
Identifier: GO:0047023
Parent terms: is a steroid dehydrogenase activity, acting on the CH-OH group of donors, NAD or NADP as acceptor
